# STK3/STK4 kinase family

Organism: Homo sapiens
Source: HGNC gene groups

Serine/threonine kinases 3 (STK3/MST2) and 4 (STK4/MST1) are principal upstream kinases of the Hippo signaling pathway, which regulates cell proliferation, differentiation, and apoptosis. References: PMID:34807584, PMID:22898666, PMID:27618557.

Members (2):
- STK3 (serine/threonine kinase 3)
- STK4 (serine/threonine kinase 4)

Identifier: HGNC group 3688
Parent terms: subgroup of MST kinase family (MST)
